Set: GOBP_GLYCEROLIPID_METABOLIC_PROCESS
Species: Homo sapiens
Database: MSigDB 2026.2.Hs, GO biological process
Description: glycerolipid metabolic process
Exact source: GO:0046486

Members (392):
AADAC, ABCA3, ABHD12, ABHD12B, ABHD16A, ABHD16B, ABHD2, ABHD3, ABHD4, ABHD5, ABHD6, ABHD8, ACP6, ACSL1, ACSL3, AGK, AGMO, AGPAT1, AGPAT2, AGPAT3, AGPAT4, AGPAT5, ALOX15, APOA1, APOA2,
APOA4, APOA5, APOB, APOBR, APOC1, APOC2, APOC3, APOE, APOH, ARV1, ATG14, ATM, AVIL, AWAT2, BECN1, BMX, BPNT1, BPNT2, C3, CAPN2, CAV1, CAV3, CDIPT, CDS1, CDS2,
CEPT1, CETP, CHAT, CHKA, CHKB, CHPT1, CHRM5, CIDEB, CIDEC, CLN3, CNEP1R1, CPNE1, CPNE3, CPNE6, CPNE7, CPS1, CPT1A, CRLS1, CTDNEP1, CWH43, DAGLA, DAGLB, DBI, DDHD1, DGAT1,
DGAT2, DGAT2L6, DGKA, DGKB, DGKD, DGKE, DGKG, DGKH, DGKI, DGKK, DGKQ, DGKZ, DNAJC19, DPM1, DPM2, EFR3A, EFR3B, ENPP2, ENPP6, ETNK1, ETNK2, FAAH, FABP1, FABP12, FABP2,
FABP3, FABP4, FABP5, FABP6, FABP7, FABP9, FAR1, FBXW7, FIG4, FITM2, GAL3ST1, GALR2, GDE1, GDPD1, GDPD3, GK, GK2, GK5, GNB3, GNPAT, GPAA1, GPAM, GPAT2, GPAT3, GPAT4,
GPCPD1, GPIHBP1, GPLD1, GRPEL2, HADHA, HDHD5, HTR2A, HTR2B, HTR2C, HYCC1, HYCC2, IMPA1, IMPA2, INPP1, INPP4A, INPP4B, INPP5A, INPP5B, INPP5D, INPP5E, INPP5F, INPP5J, INPP5K, INPPL1, IP6K1,
IP6K2, IP6K3, IPMK, ITPKA, ITPKB, ITPKC, KAT5, LCAT, LCLAT1, LDLR, LIPC, LIPE, LIPF, LIPG, LIPH, LIPI, LMF1, LPCAT1, LPCAT2, LPCAT3, LPCAT4, LPGAT1, LPIN1, LPIN2, LPIN3,
LPL, LYPLA2, MBOAT1, MBOAT2, MBOAT7, MFSD2A, MGLL, MIR192, MIR29B1, MIR30C1, MIR548P, MOGAT1, MOGAT2, MOGAT3, MPPE1, MTM1, MTMR1, MTMR12, MTMR14, MTMR2, MTMR3, MTMR4, MTMR6, MTMR7, MTMR8,
MTMR9, NAAA, NAPEPLD, NR1H2, NR1H3, NR1H4, OC90, OCRL, OSBPL10, OSBPL5, OSBPL8, PAFAH1B1, PAFAH1B2, PAFAH1B3, PAK4, PANK2, PCTP, PCYT1A, PCYT1B, PCYT2, PDGFA, PDGFB, PEMT, PGAP2, PGAP3,
PGAP4, PGP, PGS1, PHB2, PI4K2A, PI4K2B, PI4KA, PI4KAP2, PI4KB, PIGA, PIGB, PIGC, PIGF, PIGG, PIGH, PIGK, PIGL, PIGM, PIGN, PIGO, PIGP, PIGQ, PIGS, PIGT, PIGU,
PIGV, PIGW, PIGX, PIGY, PIGZ, PIK3C2A, PIK3C2B, PIK3C2G, PIK3C3, PIK3CA, PIK3CB, PIK3CD, PIK3CG, PIK3R1, PIK3R3, PIK3R4, PIK3R5, PIKFYVE, PIP4K2A, PIP4K2B, PIP4K2C, PIP4P1, PIP4P2, PIP5K1A, PIP5K1B,
PIP5K1C, PIP5KL1, PIPSL, PISD, PITPNC1, PITPNM1, PITPNM2, PITPNM3, PLA1A, PLA2G10, PLA2G15, PLA2G1B, PLA2G2A, PLA2G2C, PLA2G2D, PLA2G2E, PLA2G2F, PLA2G3, PLA2G4A, PLA2G4B, PLA2G4C, PLA2G4D, PLA2G4E, PLA2G4F, PLA2G5,
PLA2G6, PLA2G7, PLAAT1, PLAAT2, PLAAT3, PLAAT4, PLAAT5, PLB1, PLCB1, PLCB2, PLCB3, PLCB4, PLCD1, PLCE1, PLCG1, PLCG2, PLCH1, PLCH2, PLCL1, PLCL2, PLD1, PLD2, PLEKHA1, PLEKHA3, PLEKHA4,
PLEKHA8, PLIN1, PLIN5, PLSCR1, PNLIP, PNLIPRP1, PNLIPRP2, PNLIPRP3, PNPLA1, PNPLA2, PNPLA3, PNPLA4, PNPLA5, PNPLA6, PNPLA7, PNPLA8, PON1, PRDX6, PRKACA, PTDSS1, PTDSS2, PTEN, PTPMT1, PTPRQ, RAB38,
RUFY1, SACM1L, SBF1, SCARB1, SEL1L, SELENOI, SERAC1, SERINC1, SERINC2, SERINC5, SIK1, SIRT1, SLC27A1, SLC30A5, SLC44A1, SLC44A2, SLC44A3, SLC44A4, SLC44A5, SMG1, SMPD4, SORL1, SPATA18, SREBF1, STARD10,
STARD7, SYNJ1, SYNJ2, TAFAZZIN, TAMM41, THRSP, TIPE3, TMEM150A, TMEM68, TMEM86B, TMX1, TPTE2, TTC7A, TTC7B, UVRAG, VAC14, VAPB
